Organism: Homo sapiens
Source: miEAA, miRPathDB Reactome mature

microRNAs (10):
- hsa-miR-1246
- hsa-miR-1268a
- hsa-miR-181b-5p
- hsa-miR-204-5p
- hsa-miR-331-3p
- hsa-miR-483-3p
- hsa-miR-515-3p
- hsa-miR-579-3p
- hsa-miR-664b-3p
- hsa-miR-96-5p

microRNA set: DAG and IP3 signaling
